Organism: Homo sapiens
Source: Enrichr library DepMap WG CRISPR Screens Sanger CellLines 2019
Set type: genes whose CRISPR knockout reduces the fitness of a cancer cell line
Resource: https://depmap.org/

Genes (378):
ARID5A, FNDC3B, TBCC, INTS5, CWF19L2, TNPO1, PDCL, LIMS4, TMEM258, DHRS12, ZNF729, PPP1CA, H2BC26, NUP35, PKN2, MED8, CCNB1, DDX51, NOP53, HSF1, POTEG, NFYB, CUL2, MYRF, SVBP,
PRAC1, H2BC14, SRSF6, HSPD1, IPO7, VCX2, MAGED4, ITPK1, POTEE, SLC33A1, WDR46, CLDND2, KRTAP5-3, RAB1A, NFE2L3, EXOC5, KRT86, KANSL1, MAFG, PRP4K, WWTR1, THOC6, SPG21, CTPS1, CCDC6,
HAPLN2, GAREM1, DET1, CRLS1, RPAIN, SH3BP5L, GIGYF2, EGLN1, SCARF1, BRAP, SHC1, ASCC3, THRAP3, YPEL5, OCM2, ZFP36L1, WBP1, DERL1, MAGEC2, EIF2B1, POLR1E, MIS18BP1, GTF3C4, MSTO1, SEC63,
LCE2B, RPN1, LUC7L2, BTBD7, ANLN, MCIDAS, DEFB136, CSK, PAF1, ZNF143, POLR1D, CYFIP1, FAM168A, TMEM230, GDF1, ZNF730, SRPRB, EAF1, FMC1-LUC7L2, COX6A1, RGPD2, OSBP, ARPC3, KRTAP4-8, GNA13,
ALG13, MED25, KLF16, EIF4G2, ARHGAP11A, TOR1AIP2, CDCA2, RLIM, RICTOR, MYG1, EIF4G1, CDH2, GPR61, FOXK1, FAM91A1, URM1, COG3, ITGAV, BUD13, BRMS1, USP8, KAT5, SMARCC2, SNRPC, CNEP1R1,
CCAR1, EHMT2, LIMS1, FCGR1A, IFNL2, PEX13, AP1S2, NCKAP5L, DEFB103B, ZNF431, CCDC174, CENATAC, RAB7A, DDX28, NUMA1, ZNF689, KIFBP, PDAP1, NUP58, TRAIP, UQCRH, CTDNEP1, SMS, UGCG, CLASRP,
KLRC2, H2AC12, GTF3C3, NAA25, VPS35, HUWE1, TRIM43, CTU2, GAL3ST1, FAR2, SHROOM3, PIK3CG, PELO, TUBG2, EP400, SEC16A, AHCYL1, MED26, H3C15, OTUD1, PPAT, NHLRC2, SUCLA2, NFE2L2, PSMD8,
DDX11, BMF, OSTC, GPR155, GGT1, KXD1, KDM8, FERMT2, NECTIN4, FIS1, FNTB, PTK2, PGAM1, CXCL2, PSMF1, COPS3, CCDC86, MTIF2, ELF4, RRAGA, ELP2, PYURF, FBXO17, DDX3X, RNF168,
SRP14, MRPL35, ELP5, IGF1R, MOB4, TFDP1, MAEA, MMGT1, ICE2, HYOU1, IL9R, ZMAT5, ERCC6-PGBD3, ITGB5, POU3F4, FECH, GLE1, CEP192, VPS37A, LRRC75B, COG6, MED1, HTR1A, EMC7, STT3A,
SLC25A38, SKA3, NOTCH2NLA, COP1, TCP11X2, STIL, LMNB1, BAK1, GSR, SNAPIN, ACO2, PIP5K1A, VHL, APEX1, DNAJC9, PNISR, SLC25A5, TMEM167A, KMT5B, GCSH, H3-3B, JUN, SSR3, KCNJ3, PEX6,
GTF2H4, TCERG1, RAB1B, SUGT1, UQCR11, UBE2H, MMS19, UBE2N, SLC4A7, KRT4, MTAP, UBA6, KRTAP4-7, ZNF141, TAPT1, YTHDF2, TLN1, B3GNT5, YY1, FOSL1, TSC22D2, ACIN1, MCPH1, LCE3D, CTU1,
NFYA, WAC, TAF2, BORA, MED29, CDK2, HEPN1, EIF1AY, TEAD1, EXTL3, CHORDC1, NBAS, EEF1G, TGFBR1, PRKAR1A, ACTB, EIF3H, ADPGK, MRGBP, SSR2, SRP72, ZC3H13, TYMS, ZMAT2, BIRC6,
TUBB4B, MYH9, RSPH9, WNK1, SCAF1, KCNJ9, TRIM37, FAF2, NDUFAB1, MAP2K7, MLST8, DDA1, HSP90B1, CMC1, OXA1L, ZNF638, ANAPC15, XPOT, MCL1, CDCA5, ALG5, METAP2, LMO7DN, SNRNP48, ACTR3,
TIPARP, LMNA, CSDE1, NACA, SCYL1, LCE5A, ZNF705D, CAD, UBQLN4, RAPGEF1, CDC25B, TM9SF2, DNAJA1, MYL12A, PPP1R15B, DRD5, ETFRF1, LEMD2, SPANXN3, TSEN2, USE1, HNRNPM, EIF4B, PFDN5, LRP1B,
PNMA6A, UBE2S, CSTF1, RBM10, COG8, IDI1, DLAT, EGFR, NCKAP1, E4F1, B4GALT4, PTTG2, SFSWAP, MBTPS1, ACOX1, RPN2, CELSR2, WDR26, BTF3, C1orf122, ZNF85, RNF4, GET4, PFN1, RER1,
ARPC2, ATP5F1B, FKBP8

Gene list: SK-MES-1
